Structure: whole organism (part 14 of 26)
Species: Danio rerio
Database: Alliance of Genome Resources curated wild-type expression
Description: Anatomical structure that is an individual member of Danio rerio.
Identifier: ZFA:0001094
Synonyms: multi-cellular organism
Parent terms: is a anatomical structure
Child terms with annotated genes: male organism (1486); female organism (1711); compound organ (8916); embryonic structure (3546); organism subdivision (6641); anatomical system (9646); portion of organism substance (351); cell (3033)
Aspect: zebrafish anatomy
Further genes annotated only to more specific terms: 4514

Genes expressed here, continued:
- gpr27: (Segmentation:14-19 somites, RT-PCR) PMID:22951640; (Blastula:Sphere, RT-PCR) PMID:31301200; 1 more
- sem1: (Gastrula:Shield, RNA in situ); (Pharyngula:Prim-15, RNA in situ); 32 more
- rnaseh1: (Pharyngula:Prim-5, RNA in situ); (Hatching:Long-pec, RNA in situ); 32 more
- brdt: (Blastula:Dome, RNA in situ); (Segmentation:5-9 somites, RNA in situ); 32 more
- sh2b3: (Cleavage:8-cell, RNA in situ) PMID:40915553; (Gastrula:Shield, RNA in situ) PMID:40915553; 1 more
- fabp1a: (Larval:Day 5, RT-PCR) PMID:37141637
- setd6: (Blastula:256-cell, RNA in situ) PMID:18231586; (Cleavage:4-cell, RNA in situ) PMID:18231586; 11 more
- uspl1: (Pharyngula:Prim-15, RT-PCR) PMID:30174136
- gramd1bb: (Pharyngula:Prim-5, RNA in situ) PMID:26420894
- psmd1 (proteasome 26S subunit, non-ATPase 1): (Larval:Days 7-13, RT-PCR) PMID:37256609
- cxcl12a: (Blastula:High, RT-PCR) PMID:18482437; (Blastula:256-cell, RT-PCR) PMID:18482437; 51 more
- csnk1da: (Gastrula:75%-epiboly, RT-PCR) PMID:18064361; (Gastrula:75%-epiboly, RNA in situ) PMID:18064361; 30 more
- nocta (nocturnin a): (Larval:Day 5, RT-PCR) PMID:29386877
- cd248a: (Gastrula:75%-epiboly, RT-PCR) PMID:36119065; (Larval:Day 4, RT-PCR) PMID:40097701; 22 more
- ugt5c2: (Larval:Protruding-mouth, RT-PCR) PMID:24667232; (Larval:Day 5, RT-PCR) PMID:24667232; 5 more
- cyp1c2: (Hatching:Long-pec, RT-PCR) PMID:17686920; (Hatching:Long-pec, RT-PCR) PMID:21504756; 43 more
- cxcr4a: (Gastrula:75%-epiboly, RT-PCR) PMID:29952749; (Pharyngula:Prim-5, RT-PCR) PMID:16999953; 1 more
- tph2: (Larval:Day 4, RT-PCR) PMID:33271304; (Larval:Day 6, RT-PCR) PMID:39956313; 3 more
- hk2: (Pharyngula:Prim-5, RT-PCR) PMID:29913146; (Pharyngula:Prim-5, RT-PCR) PMID:32969791; 2 more
- c1qb: (Larval:Days 7-13, RT-PCR) PMID:28888969
- sb:cb312: (Gastrula:90%-epiboly, RNA in situ); (Gastrula:50%-epiboly, RNA in situ); 4 more
- spaca4l: (Pharyngula:Prim-15, RT-PCR) PMID:19936986; (Larval:Days 7-13, RT-PCR) PMID:19936986; 11 more
- cicb (capicua transcriptional repressor b): (Blastula:Sphere, RNA in situ) PMID:25079045; (Segmentation:5-9 somites, RT-PCR) PMID:25079045; 14 more
- msantd1: (Cleavage:64-cell, RT-PCR) PMID:35980103; (Gastrula:Bud, RT-PCR) PMID:35980103; 14 more
- gfod2: (Hatching:Long-pec, RT-PCR) PMID:32197942; (Cleavage:2-cell, RT-PCR) PMID:32197942; 3 more
- ctbp2l: (Pharyngula:High-pec, RT-PCR) PMID:15673675; (Pharyngula:Prim-25, RT-PCR) PMID:15673675; 14 more
- rpl22l1: (Blastula:1k-cell, RNA in situ) PMID:23449473; (Gastrula:Shield, RNA in situ) PMID:23449473; 3 more
- ppp3r1a: (Larval:Day 4, RT-PCR) PMID:35346765
- ight: (Blastula:1k-cell, western) PMID:33858963; (Larval:Days 7-13, RT-PCR) PMID:25725401; 17 more
- slc41a1: (Juvenile:Days 30-44, RNA-seq) PMID:40649845; (Larval:Day 5, RNA-seq) PMID:40649845
- meis2b: (Gastrula:75%-epiboly, RT-PCR) PMID:24422634
- rgra: (Larval:Day 5, RT-PCR) PMID:36934645; (Larval:Day 4, RT-PCR) PMID:29449560
- ppp1r2: (Hatching:Pec-fin, RNA in situ); (Pharyngula:Prim-5, RNA in situ); 32 more
- dre-mir-30b: (Larval:Protruding-mouth, RT-PCR) PMID:32050579; (Hatching:Long-pec, RT-PCR) PMID:32050579; 4 more
- aip (AHR interacting HSP90 co-chaperone): (Hatching:Pec-fin, RNA in situ); (Blastula:30%-epiboly, RNA in situ); 34 more
- guca1aa: (Larval:Days 7-13, RT-PCR) PMID:28378834
- atp1b2b: (Larval:Protruding-mouth, RT-PCR) PMID:18799547
- arsh: (Segmentation:10-13 somites, RNA in situ); (Gastrula:Bud, RNA in situ); 32 more
- ifnphi3: (Gastrula:Shield, RT-PCR) PMID:35589132; (Larval:Day 6, RT-PCR) PMID:36309322; 6 more
- areg: (Hatching:Long-pec, RNA-seq) PMID:35377459
- aga: (Blastula:1k-cell, RNA in situ); (Segmentation:1-4 somites, RNA in situ); 32 more
- capn2a: (Blastula:30%-epiboly, RT-PCR) PMID:18265014; (Blastula:128-cell, RT-PCR) PMID:18265014; 15 more
- gcm2: (Gastrula:Bud, RT-PCR) PMID:15581882; (Pharyngula:Prim-5, RT-PCR) PMID:15581882; 17 more
- ube2d3: (Gastrula:Bud, RNA in situ); (Gastrula:90%-epiboly, RNA in situ); 4 more
- irf7 (interferon regulatory factor 7): (Segmentation:26+ somites, RT-PCR) PMID:20637800; (Pharyngula:Prim-25, RT-PCR) PMID:20637800; 22 more
- mhc1zfa: (Adult, RT-PCR) PMID:24287892
- hif1al: (Pharyngula:Prim-15, western) PMID:26765566; (Segmentation:10-13 somites, RT-PCR) PMID:24613281; 94 more
- hmgn3: (Segmentation:20-25 somites, RNA in situ); (Segmentation:26+ somites, RNA in situ); 1 more
- hk1: (Gastrula:Bud, RT-PCR) PMID:31582762; (Zygote:1-cell, RT-PCR) PMID:31582762; 15 more
- slc2a3a: (Blastula:High, RT-PCR) PMID:19458281; (Larval:Day 6, RT-PCR) PMID:19458281; 36 more
- wipi2: (Blastula:High, RNA in situ); (Blastula:Sphere, RNA in situ); 32 more
- rabepk: (Pharyngula:Prim-25, RNA in situ); (Cleavage:64-cell, RNA in situ); 32 more
- ltb4r2b: (Gastrula:90%-epiboly, RT-PCR) PMID:38097183; (Larval:Day 5, RT-PCR) PMID:38097183; 5 more
- lcp1: (Hatching:Long-pec, RT-PCR) PMID:28841206; (Hatching:Long-pec, RNA-seq) PMID:32832870; 22 more
- stxbp6l: (Segmentation:14-19 somites, RNA in situ); (Hatching:Long-pec, RNA in situ); 32 more
- atxn2: (Larval:Protruding-mouth, RNA in situ) PMID:39488861; (Larval:Day 4, RNA in situ) PMID:39488861
- rbm7 (RNA binding motif protein 7): (Gastrula:50%-epiboly, RT-PCR) PMID:41797481
- dnm1b: (Larval:Days 7-13, RT-PCR) PMID:34083748; (Cleavage:32-cell, RT-PCR) PMID:34083748; 10 more
- cacng2a: (Pharyngula:Prim-5, RT-PCR) PMID:26178704; (Larval:Protruding-mouth, RT-PCR) PMID:26178704; 7 more
- ccr8.2: (Blastula:Sphere, RT-PCR) PMID:19022503; (Blastula:1k-cell, RT-PCR) PMID:19022503; 41 more
- bif1.1: (Blastula:256-cell, RNA in situ) PMID:30837221; (Blastula:1k-cell, RNA in situ) PMID:30837221
- rtn4a: (Gastrula:Shield, RT-PCR) PMID:15858203; (Blastula:High, RT-PCR) PMID:15858203; 30 more
- kif2a: (Gastrula:Bud, RNA in situ); (Gastrula:90%-epiboly, RNA in situ); 43 more
- ngdn: (Larval:Day 5, RNA-seq) PMID:32455839
- snord31.2: (Hatching:Long-pec, expression assay) PMID:27142762
- cbln17: (Blastula:512-cell, RT-PCR) PMID:21683091; (Segmentation:26+ somites, RT-PCR) PMID:21683091; 31 more
- ywhaqa: (Juvenile:Days 45-89, RT-PCR) PMID:29653226; (Cleavage:2-cell, RNA in situ) PMID:17127101
- slc30a6: (Segmentation:10-13 somites, RNA in situ); (Pharyngula:Prim-25, RT-PCR) PMID:21596156; 70 more
- sb:eu448: (Blastula:512-cell, RNA in situ); (Cleavage:16-cell, RNA in situ); 32 more
- ccl20b: (Larval:Days 14-20, RT-PCR) PMID:18482437; (Juvenile:Days 45-89, RT-PCR) PMID:18482437; 11 more
- pdcd7: (Segmentation:26+ somites, RNA in situ); (Pharyngula:Prim-25, RNA in situ); 32 more
- crybgx: (Larval:Day 6, RT-PCR) PMID:40784650
- dynlt3: (Segmentation:26+ somites, RNA in situ); (Blastula:Dome, RNA in situ); 34 more
- ptgdsb.1: (Larval:Days 21-29, RT-PCR) PMID:25687389
- ly6m1: (Cleavage:2-cell, RNA in situ) PMID:26113395; (Gastrula:75%-epiboly, RNA in situ) PMID:26113395; 63 more
- pgam1a: (Hatching:Long-pec, RT-PCR) PMID:30899431
- sqor: (Gastrula:90%-epiboly, RNA in situ); (Gastrula:75%-epiboly, RNA in situ); 32 more
- im:6805548: (Gastrula:Germ-ring, RNA in situ); (Hatching:Pec-fin, RNA in situ); 32 more
- gpx1a: (Gastrula:Bud, RT-PCR) PMID:41797481; (Segmentation:26+ somites, RT-PCR) PMID:16999953; 10 more
- tnni4b.3 (troponin I4b, tandem duplicate 3): (Segmentation:26+ somites, RNA in situ); (Larval:Day 5, RNA in situ); 4 more
- adamts1 (ADAM metallopeptidase with thrombospondin type 1 motif, 1): (Blastula:1k-cell, RT-PCR) PMID:25879701; (Segmentation:10-13 somites, RT-PCR) PMID:25879701; 37 more
- entpd3: (Adult, RT-PCR) PMID:26769247; (Larval:Days 7-13, RT-PCR) PMID:22995533
- asphd1: (Segmentation:20-25 somites, RT-PCR) PMID:22566537; (Pharyngula:Prim-25, RT-PCR) PMID:22566537; 6 more
- grap2a (GRB2 related adaptor protein 2a): (Cleavage:32-cell, RNA in situ); (Blastula:512-cell, RNA in situ); 32 more
- pgr: (Gastrula:Germ-ring, RNA in situ); (Pharyngula:Prim-5, RNA in situ); 18 more
- cep55l: (Gastrula:Shield, RT-PCR) PMID:25667221; (Cleavage:2-cell, RT-PCR) PMID:25667221; 5 more
- snord26: (Pharyngula:Prim-15, RT-PCR) PMID:21908402
- arl2: (Segmentation:10-13 somites, RNA in situ); (Blastula:Sphere, RNA in situ); 32 more
- htr1fa: (Larval:Day 5, RT-PCR) PMID:26822114
- sat1b: (Hatching:Long-pec, RT-PCR) PMID:23326562; (Larval:Protruding-mouth, RT-PCR) PMID:23326562; 2 more
- adamts14: (Pharyngula:Prim-5, RT-PCR) PMID:25879701; (Gastrula:Bud, RT-PCR) PMID:25879701; 37 more
- tma7: (Gastrula:90%-epiboly, RNA in situ); (Gastrula:Germ-ring, RNA in situ); 8 more
- inka1b: (Pharyngula:Prim-5, RT-PCR) PMID:35811016; (Segmentation:14-19 somites, RT-PCR) PMID:35811016; 1 more
- cenpx: (Hatching:Long-pec, RT-PCR) PMID:31307377
- abce1: (Gastrula:Bud, RNA in situ); (Hatching:Long-pec, RT-PCR) PMID:26961822; 8 more
- lingo1b: (Larval:Days 14-20, western) PMID:24262204; (Juvenile:Days 30-44, western) PMID:24262204; 6 more
- cldn10b: (Segmentation:14-19 somites, RNA in situ); (Segmentation:5-9 somites, RNA in situ); 32 more
- hps4: (Adult, RT-PCR) PMID:23639161
- cfap20dc: (Segmentation:26+ somites, RT-PCR) PMID:25139857
- cart2: (Hatching:Long-pec, RT-PCR) PMID:22700585
- rrp9: (Juvenile:Days 30-44, RNA-seq) PMID:40649845
- mir16b: (Pharyngula:Prim-25, expression assay) PMID:23975936
- aqp8a.1: (Larval:Protruding-mouth, RT-PCR) PMID:26287615
- adgrl1a: (Blastula:Oblong, RT-PCR) PMID:25715737; (Larval:Day 6, RT-PCR) PMID:25715737; 37 more
- prdx4: (Larval:Protruding-mouth, RT-PCR) PMID:18213387; (Larval:Days 7-13, RT-PCR) PMID:30718751
- slc29a1a: (Hatching:Long-pec, RT-PCR) PMID:31307377
- ippk: (Gastrula:Shield, RT-PCR) PMID:15992547; (Segmentation:10-13 somites, RT-PCR) PMID:15992547; 4 more
- pcyox1: (Pharyngula:Prim-5, RNA in situ); (Pharyngula:Prim-25, RNA in situ); 6 more
- fgfbp2a: (Segmentation:5-9 somites, RNA in situ) PMID:29551495
- ugt2a1: (Adult, RT-PCR) PMID:24728488
- fstl1b: (Hatching:Long-pec, RT-PCR) PMID:39644214
- mrpl2 (mitochondrial ribosomal protein L2): (Gastrula:Shield, RNA in situ); (Segmentation:1-4 somites, RNA in situ); 32 more
- eif4g2a: (Blastula:Sphere, RNA in situ) PMID:26700682; (Gastrula:50%-epiboly, RNA in situ) PMID:26700682; 6 more
- saa: (Larval:Days 14-20, RT-PCR) PMID:36736605; (Larval:Days 7-13, RT-PCR) PMID:36065184; 4 more
- ephb4a (eph receptor B4a): (Pharyngula:Prim-5, RT-PCR) PMID:24699544
- rpgra: (Larval:Day 4, RT-PCR) PMID:19955120; (Hatching:Long-pec, RT-PCR) PMID:19955120; 9 more
- pth1b: (Pharyngula:Prim-25, RT-PCR) PMID:24169558; (Cleavage:8-cell, RT-PCR) PMID:24169558; 33 more
- cbx6b: (Larval:Day 4, RT-PCR) PMID:32230868; (Larval:Protruding-mouth, RT-PCR) PMID:32230868; 8 more
- slc7a14a: (Larval:Day 4, RT-PCR) PMID:31921845; (Larval:Day 5, RT-PCR) PMID:31921845; 5 more
- pcyt1aa: (Blastula:Dome, RNA in situ); (Segmentation:1-4 somites, RNA in situ); 32 more
- trpv4: (Hatching:Pec-fin, RT-PCR) PMID:22735490; (Blastula:High, RT-PCR) PMID:23943873; 16 more
- cdk4: (Larval:Days 21-29, RT-PCR) PMID:30763280; (Pharyngula:Prim-5, RT-PCR) PMID:30763280
- yrk: (Pharyngula:Prim-5, RT-PCR) PMID:16999953
- zgc:123103: (Adult, RT-PCR) PMID:16631158; (Adult, RT-PCR) PMID:21575170; 1 more
- tlr21: (Blastula:Oblong, RT-PCR) PMID:24282308; (Blastula:Oblong, RT-PCR) PMID:16552074; 57 more
- rab34a: (Blastula:1k-cell, RNA in situ); (Blastula:Oblong, RNA in situ); 32 more
- oxr1a: (Hatching:Long-pec, RNA in situ) PMID:23567754; (Cleavage:2-cell, RNA in situ) PMID:32987694; 36 more
- amotl2a: (Pharyngula:Prim-5, RT-PCR) PMID:41488008; (Segmentation:20-25 somites, RT-PCR) PMID:41488008
- fzd3a: (Segmentation:5-9 somites, RNA in situ); (Cleavage:8-cell, RNA in situ); 32 more
- wu:fc46e01: (Cleavage:64-cell, RT-PCR) PMID:18535746; (Blastula:Sphere, RT-PCR) PMID:18535746; 6 more
- hmgb2a: (Segmentation:1-4 somites, RT-PCR) PMID:20804857; (Pharyngula:Prim-25, RT-PCR) PMID:20804857; 39 more
- bud31: (Segmentation:10-13 somites, RNA in situ); (Segmentation:20-25 somites, RNA in situ); 32 more
- fat1a: (Juvenile:Days 30-44, RT-PCR) PMID:15749076; (Larval:Days 21-29, northern) PMID:15749076; 48 more
- tshz2: (Gastrula:75%-epiboly, RNA in situ) PMID:20108322; (Cleavage:64-cell, RNA in situ) PMID:20108322; 2 more
- mrps26: (Cleavage:32-cell, RNA in situ); (Segmentation:5-9 somites, RNA in situ); 32 more
- si:ch211-66e2.3: (Blastula:High, RNA in situ); (Hatching:Pec-fin, RNA in situ); 32 more
- dyrk1b: (Blastula:30%-epiboly, RT-PCR) PMID:20014342; (Segmentation:5-9 somites, RT-PCR) PMID:20014342; 31 more
- mia3: (Larval:Day 5, RT-PCR) PMID:37718532; (Larval:Days 7-13, RT-PCR) PMID:33439675
- hdac10: (Zygote:1-cell, RT-PCR) PMID:39987415; (Larval:Day 5, RT-PCR) PMID:34268305; 1 more
- ldb3a: (Segmentation:10-13 somites, RT-PCR) PMID:16982050; (Adult, RT-PCR) PMID:16982050
- hif1aa (hypoxia inducible factor 1 subunit alpha a): (Segmentation:14-19 somites, RT-PCR) PMID:24613281; (Segmentation:14-19 somites, RT-PCR) PMID:23461336; 59 more
- psma6l: (Pharyngula:High-pec, RNA in situ); (Blastula:30%-epiboly, RNA in situ); 32 more
- ccng1: (Larval:Days 7-13, RT-PCR) PMID:32759502; (Larval:Day 5, RT-PCR) PMID:32759502; 43 more
- pcdh7b: (Larval:Protruding-mouth, RT-PCR) PMID:22001682; (Segmentation:5-9 somites, RT-PCR) PMID:22001682; 12 more
- csf1ra (colony stimulating factor 1 receptor, a): (Pharyngula:Prim-25, RT-PCR) PMID:28841206; (Pharyngula:Prim-25, RT-PCR) PMID:34979548; 38 more
- smyhc3: (Pharyngula:Prim-15, RT-PCR) PMID:31914689
- prpf4: (Cleavage:2-cell, RNA in situ) PMID:30174136; (Pharyngula:Prim-5, RNA in situ) PMID:30174136; 1 more
- rps6ka1: (Blastula:Dome, RT-PCR) PMID:22209980; (Cleavage:64-cell, RT-PCR) PMID:22209980
- mrpl17: (Blastula:High, RNA in situ); (Gastrula:50%-epiboly, RNA in situ); 32 more
- mlh3: (Cleavage:32-cell, RNA in situ); (Hatching:Pec-fin, RNA in situ); 32 more
- qkia (QKI, KH domain containing, RNA binding a): (Segmentation:1-4 somites, RT-PCR) PMID:26727370; (Segmentation:14-19 somites, RT-PCR) PMID:26727370; 21 more
- sb:eu884: (Gastrula:90%-epiboly, RNA in situ); (Blastula:Sphere, RNA in situ); 32 more
- dkk3b: (Pharyngula:Prim-5, RT-PCR) PMID:21889616; (Pharyngula:Prim-5, RT-PCR) PMID:21911385; 9 more
- gnl2 (G protein nucleolar 2): (Gastrula:90%-epiboly, RNA in situ); (Gastrula:75%-epiboly, RNA in situ); 4 more
- uox: (Larval:Day 6, RT-PCR) PMID:30503500; (Larval:Day 5, RT-PCR) PMID:30503500; 5 more
- shroom4: (Hatching:Long-pec, western) PMID:36379543
- atp6v0cb: (Blastula:30%-epiboly, RNA in situ) PMID:20839327; (Cleavage:2-cell, RNA in situ) PMID:20839327; 1 more
- top2a: (Blastula:Sphere, RT-PCR) PMID:22111588; (Pharyngula:Prim-5, RNA in situ) PMID:33832859; 8 more
- ahrrb: (Pharyngula:Prim-15, RT-PCR) PMID:19494032; (Pharyngula:Prim-5, RT-PCR) PMID:19494032; 10 more
- capn2l: (Larval:Day 5, RT-PCR) PMID:40049660
- nppc: (Larval:Protruding-mouth, expression assay) PMID:42077444
- mapk3: (Gastrula:Shield, RT-PCR) PMID:16774848; (Gastrula:Shield, RT-PCR) PMID:22566537; 132 more
- ecscr: (Segmentation:5-9 somites, RT-PCR) PMID:20086248; (Gastrula:75%-epiboly, RT-PCR) PMID:20086248; 21 more
- cyp3a65: (Larval:Protruding-mouth, RT-PCR) PMID:40429749; (Larval:Protruding-mouth, RT-PCR) PMID:31868891; 2 more
- im:7152883: (Segmentation:14-19 somites, RNA in situ); (Segmentation:26+ somites, RNA in situ); 32 more
- nnr: (Blastula:30%-epiboly, RNA in situ) PMID:15961062; (Segmentation:5-9 somites, RNA in situ) PMID:15961062; 4 more
- impg2a: (Larval:Day 5, RT-PCR) PMID:37470839; (Larval:Protruding-mouth, RT-PCR) PMID:37470839; 1 more
- taok2b: (Segmentation:1-4 somites, RT-PCR) PMID:22566537; (Segmentation:20-25 somites, RT-PCR) PMID:22566537; 23 more
- ugt1b1: (Gastrula:75%-epiboly, RNA in situ); (Gastrula:50%-epiboly, RNA in situ); 5 more
- ntrk3a: (Blastula:256-cell, expression assay) PMID:23234507; (Blastula:1k-cell, expression assay) PMID:23234507; 30 more
- ryr2a (ryanodine receptor 2a (cardiac)): (Cleavage:16-cell, RT-PCR) PMID:22168922; (Cleavage:4-cell, RT-PCR) PMID:22168922; 9 more
- nop10: (Gastrula:90%-epiboly, RNA in situ); (Segmentation:10-13 somites, RNA in situ); 33 more
- nlrc5: (Larval:Day 5, RT-PCR) PMID:27876605; (Larval:Days 7-13, RT-PCR) PMID:27876605; 4 more
- eif2b1 (eukaryotic translation initiation factor 2B subunit alpha): (Larval:Protruding-mouth, RT-PCR) PMID:33300869; (Larval:Days 7-13, RT-PCR) PMID:33300869; 8 more
- arhgef39: (Pharyngula:Prim-15, RNA in situ); (Cleavage:32-cell, RNA in situ); 32 more
- camk2n2b: (Zygote:1-cell, RT-PCR) PMID:20925123; (Gastrula:Bud, RNA in situ) PMID:20925123; 9 more
- grin2aa: (Larval:Protruding-mouth, RT-PCR) PMID:34083748; (Blastula:High, RT-PCR) PMID:34083748; 9 more
- fhl1b: (Segmentation:10-13 somites, RT-PCR) PMID:26845333; (Segmentation:14-19 somites, RT-PCR) PMID:26845333
- f8a: (Segmentation:10-13 somites, RNA in situ); (Blastula:Dome, RNA in situ); 32 more
- large2: (Gastrula:Germ-ring, RT-PCR) PMID:18632251; (Segmentation:26+ somites, RT-PCR) PMID:18632251; 16 more
- emilin3a: (Pharyngula:Prim-5, expression assay) PMID:26168398
- hsd17b4: (Segmentation:10-13 somites, RT-PCR) PMID:24552713; (Larval:Day 4, RT-PCR) PMID:24552713; 68 more
- ocrl: (Hatching:Long-pec, RT-PCR) PMID:22680056; (Hatching:Long-pec, RT-PCR) PMID:22210625; 50 more
- lgals2b: (Cleavage:8-cell, RT-PCR) PMID:14693912; (Hatching:Long-pec, RT-PCR) PMID:14693912; 35 more
- htr1fb (5-hydroxytryptamine receptor 1Fb): (Larval:Day 5, RT-PCR) PMID:26822114
- cpt1aa: (Larval:Day 5, RT-PCR) PMID:32346285; (Gastrula:Shield, RNA in situ) PMID:41307307; 7 more
- esrra: (Larval:Days 7-13, RT-PCR) PMID:26911965; (Pharyngula:Prim-15, RT-PCR) PMID:24552713; 6 more
- tbxta: (Blastula:Dome, RNA in situ) PMID:30080849; (Pharyngula:Prim-15, northern) PMID:1295726; 41 more
- mmp24: (Gastrula:90%-epiboly, RT-PCR) PMID:22684036; (Segmentation:5-9 somites, RT-PCR) PMID:22684036; 14 more
- gnl3: (Pharyngula:Prim-15, RT-PCR) PMID:29225165
- lin7b: (Segmentation:14-19 somites, western) PMID:19759292; (Hatching:Long-pec, western) PMID:19759292; 1 more
- scamp3: (Segmentation:20-25 somites, RNA in situ); (Pharyngula:Prim-15, RNA in situ); 32 more
- bbx: (Larval:Protruding-mouth, RT-PCR) PMID:25079045; (Gastrula:Shield, RNA in situ) PMID:25079045; 14 more
- ap1m1: (Larval:Protruding-mouth, RT-PCR) PMID:20652956; (Gastrula:Shield, RT-PCR) PMID:20652956; 4 more
- plrdgb: (Hatching:Long-pec, RNA in situ); (Pharyngula:High-pec, RNA in situ); 5 more
- calhm2.1: (Adult, RT-PCR) PMID:33061816
- nme2b.2: (Pharyngula:Prim-5, RT-PCR) PMID:21394481; (Zygote:1-cell, RT-PCR) PMID:21394481; 3 more
- cetp: (Larval:Days 14-20, RT-PCR) PMID:29448196; (Larval:Day 5, RT-PCR) PMID:28107429
- il2rgb: (Larval:Days 7-13, RT-PCR) PMID:26590317; (Gastrula:75%-epiboly, RT-PCR) PMID:26590317; 21 more
- fadd: (Segmentation:1-4 somites, RNA in situ) PMID:17656375; (Pharyngula:Prim-25, RT-PCR) PMID:16888647; 26 more
- rnaset2: (Blastula:High, RNA in situ); (Segmentation:26+ somites, RNA in situ); 34 more
- sdhb: (Larval:Day 5, western) PMID:40790300; (Adult, western) PMID:30137487; 1 more
- men1: (Zygote:1-cell, northern) PMID:10818209; (Segmentation:1-4 somites, northern) PMID:10818209; 7 more
- ptprb: (Cleavage:64-cell, RT-PCR) PMID:23251467; (Blastula:1k-cell, RT-PCR) PMID:23251467; 15 more
- tbx6: (Blastula:256-cell, RT-PCR) PMID:22566537; (Gastrula:50%-epiboly, RT-PCR) PMID:22566537; 21 more
- prrg1: (Hatching:Long-pec, RNA in situ); (Blastula:30%-epiboly, RNA in situ); 32 more
- slc25a40: (Cleavage:16-cell, RNA in situ); (Segmentation:5-9 somites, RNA in situ); 32 more
- gsnb: (Segmentation:5-9 somites, RNA in situ)
- prkd1 (protein kinase D1): (Pharyngula:Prim-5, immunohistochemistry) PMID:23874489; (Hatching:Long-pec, immunohistochemistry) PMID:23874489; 2 more
- ly6m4: (Gastrula:Shield, RNA in situ) PMID:26113395; (Cleavage:32-cell, RT-PCR) PMID:26113395; 63 more
- ndufs8b: (Pharyngula:Prim-15, RNA in situ); (Hatching:Pec-fin, RNA in situ); 32 more
- sb:eu458: (Cleavage:2-cell, RNA in situ); (Segmentation:14-19 somites, RNA in situ); 32 more
- pir: (Juvenile:Days 30-44, RNA-seq) PMID:40649845; (Larval:Day 5, RNA-seq) PMID:40649845
- atxn3: (Segmentation:5-9 somites, RT-PCR) PMID:33176149; (Pharyngula:Prim-5, RT-PCR) PMID:33176149; 8 more
- mdn1 (midasin AAA ATPase 1): (Segmentation:26+ somites, RNA in situ); (Blastula:Oblong, RNA in situ); 32 more
- akr7a3: (Zygote:1-cell, RT-PCR) PMID:39987415
- cep20: (Gastrula:Bud, RT-PCR) PMID:30475641; (Hatching:Long-pec, RT-PCR) PMID:30475641; 21 more
- fshb: (Larval:Day 5, RT-PCR) PMID:16458879; (Larval:Protruding-mouth, RT-PCR) PMID:16458879; 18 more
- txnrd3: (Larval:Day 4, RT-PCR) PMID:22046393; (Blastula:30%-epiboly, RT-PCR) PMID:17703193; 1 more
- rhoub: (Adult, RT-PCR) PMID:15894457; (Larval:Day 5, RNA in situ)
- ttc1: (Gastrula:Bud, RNA in situ); (Pharyngula:Prim-25, RNA in situ); 32 more
- wt1b: (Cleavage:16-cell, RT-PCR) PMID:16292775; (Cleavage:64-cell, RT-PCR) PMID:16292775; 26 more
- sppl2b: (Gastrula:Bud, RNA in situ) PMID:15998642; (Cleavage:8-cell, RNA in situ) PMID:15998642; 2 more
- ccr12a: (Gastrula:50%-epiboly, RT-PCR) PMID:19022503; (Cleavage:32-cell, RT-PCR) PMID:19022503; 41 more
- dldh: (Larval:Days 7-13, western) PMID:39163131
- acaca: (Larval:Protruding-mouth, RT-PCR) PMID:19451134; (Larval:Days 14-20, RT-PCR) PMID:26572131; 7 more
- grem2b: (Hatching:Long-pec, RT-PCR) PMID:16921498; (Pharyngula:Prim-5, RT-PCR) PMID:16921498; 8 more
- lbhl (LBH regulator of WNT signaling pathway, like): (Pharyngula:Prim-15, western) PMID:25999792; (Hatching:Long-pec, western) PMID:25999792; 2 more
- rxrbb: (Gastrula:90%-epiboly, RNA in situ); (Pharyngula:Prim-25, RT-PCR) PMID:30448381; 29 more
- nelfe: (Gastrula:90%-epiboly, RNA in situ); (Gastrula:75%-epiboly, RNA in situ); 39 more
- cbl: (Blastula:1k-cell, RNA in situ); (Cleavage:8-cell, RNA in situ); 32 more
- gbx1: (Segmentation:14-19 somites, RT-PCR) PMID:29289755
- gdnfa: (Larval:Days 7-13, RT-PCR) PMID:32583440; (Pharyngula:Prim-5, RT-PCR) PMID:32583440; 1 more
- isca1: (Gastrula:90%-epiboly, RT-PCR) PMID:27614751; (Cleavage:32-cell, RT-PCR) PMID:27614751; 33 more
- pknox2: (Segmentation:1-4 somites, RNA in situ); (Pharyngula:Prim-5, RNA in situ); 32 more
- scpp5: (Adult, RT-PCR) PMID:37009414; (Larval:Day 5, RT-PCR) PMID:37009414; 1 more
- slc6a2: (Larval:Day 5, RT-PCR) PMID:29044927
- smarca4a: (Hatching:Long-pec, RNA in situ); (Segmentation:5-9 somites, RNA in situ); 36 more
- col18a1a: (Larval:Protruding-mouth, RT-PCR) PMID:20952382; (Adult, RT-PCR) PMID:34943942
- csad: (Cleavage:64-cell, RT-PCR) PMID:22907836; (Pharyngula:Prim-5, RT-PCR) PMID:22907836; 33 more
- prf1.2: (Gastrula:Shield, RT-PCR) PMID:26087843; (Blastula:Sphere, RT-PCR) PMID:26087843; 42 more
- osr1: (Pharyngula:Prim-25, RT-PCR) PMID:18787069; (Pharyngula:Prim-5, RT-PCR) PMID:18787069; 4 more
- sox9b: (Larval:Day 5, RT-PCR) PMID:22052544; (Segmentation:14-19 somites, expression assay) PMID:31199790; 23 more
- hax1: (Blastula:30%-epiboly, RNA in situ) PMID:32327498; (Segmentation:1-4 somites, RNA in situ) PMID:32327498
- lrp4: (Pharyngula:Prim-5, RT-PCR) PMID:33456573; (Gastrula:Bud, RNA in situ) PMID:30327840; 5 more
- tuba1a: (Zygote:1-cell, RNA in situ); (Segmentation:14-19 somites, RNA in situ); 32 more
- lypd6b: (Gastrula:Shield, RNA in situ); (Pharyngula:Prim-25, RNA in situ); 32 more
- cers4b: (Pharyngula:Prim-5, RNA in situ) PMID:23203913; (Segmentation:14-19 somites, RNA in situ) PMID:23203913
- tecrl2b: (Segmentation:1-4 somites, RNA in situ); (Pharyngula:Prim-15, RNA in situ); 32 more
- tubgcp4: (Hatching:Long-pec, RNA in situ) PMID:25817018
- mpz: (Gastrula:90%-epiboly, RT-PCR) PMID:30930855; (Larval:Protruding-mouth, RT-PCR) PMID:28911205; 6 more
- rcc2: (Gastrula:Germ-ring, RNA in situ); (Cleavage:4-cell, RNA in situ); 32 more
- im:7160219: (Gastrula:50%-epiboly, RNA in situ); (Gastrula:Shield, RNA in situ); 32 more
- spns2: (Segmentation:20-25 somites, RT-PCR) PMID:25403653; (Cleavage:8-cell, RNA in situ) PMID:19062281; 1 more
- rpz: (Pharyngula:Prim-5, RT-PCR) PMID:19632218
- mboat4: (Larval:Day 4, RT-PCR) PMID:26727958; (Hatching:Long-pec, RT-PCR) PMID:26727958; 5 more
- alkal1: (Larval:Protruding-mouth, RT-PCR) PMID:29078341
- fgfr3: (Cleavage:64-cell, expression assay) PMID:23234507; (Larval:Protruding-mouth, expression assay) PMID:42077444; 38 more
- gas7a: (Gastrula:Bud, RT-PCR) PMID:23086717; (Gastrula:50%-epiboly, RT-PCR) PMID:23086717; 2 more
- rbm4.1: (Larval:Protruding-mouth, mass spec) PMID:18212345; (Larval:Day 4, mass spec) PMID:18212345; 2 more
- hsp90aa1.2: (Pharyngula:Prim-5, RNA-seq) PMID:39760245; (Pharyngula:Prim-5, RNA in situ) PMID:35830921; 4 more
- ghrh: (Larval:Day 5, RT-PCR) PMID:23869017; (Larval:Day 4, RT-PCR) PMID:22245570
- septin6: (Cleavage:4-cell, RNA in situ) PMID:24469395; (Pharyngula:Prim-5, RT-PCR) PMID:24469395; 10 more
- gng16: (Blastula:High, RT-PCR) PMID:19786091; (Segmentation:10-13 somites, RT-PCR) PMID:19786091; 4 more
- xkr8.3 (XK related 8, tandem duplicate 3): (Blastula:512-cell, RNA in situ); (Segmentation:14-19 somites, RNA in situ); 32 more
- gon4lb: (Gastrula:Shield, RNA in situ) PMID:17369489; (Gastrula:Shield, RNA in situ) PMID:32848183; 6 more
- nln (neurolysin (metallopeptidase M3 family)): (Larval:Day 6, RT-PCR) PMID:31030196
- plag1: (Segmentation:20-25 somites, RNA in situ) PMID:16378757
- chrnb2: (Larval:Days 7-13, RT-PCR) PMID:26528153; (Adult, RT-PCR) PMID:26528153; 1 more
- nr4a2a (nuclear receptor subfamily 4, group A, member 2a): (Larval:Days 7-13, RT-PCR) PMID:39388214; (Hatching:Long-pec, RT-PCR) PMID:18638558; 1 more
- arrb2b: (Gastrula:Shield, RT-PCR) PMID:28554511; (Hatching:Long-pec, western) PMID:15618520; 5 more
- ap1g1: (Segmentation:14-19 somites, RNA in situ) PMID:28372831; (Blastula:30%-epiboly, RNA in situ) PMID:28372831; 2 more
- ppp1cb: (Pharyngula:Prim-5, RNA in situ) PMID:24040418; (Blastula:Sphere, RNA in situ) PMID:24040418; 3 more
- hhatla: (Zygote:1-cell, RNA in situ) PMID:33052609
- adnp2a: (Zygote:1-cell, RNA in situ) PMID:23071114; (Larval:Protruding-mouth, RNA in situ) PMID:23071114; 3 more
- nmnat1: (Pharyngula:Prim-5, RT-PCR) PMID:26618989; (Hatching:Long-pec, RT-PCR) PMID:26618989; 8 more
- fabp10a: (Pharyngula:Prim-15, RT-PCR) PMID:18068546; (Hatching:Long-pec, RT-PCR) PMID:38699158; 34 more
- clcn7: (Pharyngula:Prim-25, RT-PCR) PMID:31980602
- kmt2bb: (Cleavage:2-cell, RNA in situ) PMID:18231586; (Blastula:128-cell, RNA in situ) PMID:18231586; 11 more
- slc25a17: (Segmentation:1-4 somites, RNA in situ) PMID:31187491; (Cleavage:64-cell, RNA in situ) PMID:31187491
- cyld: (Larval:Protruding-mouth, RT-PCR) PMID:33982884; (Hatching:Long-pec, RT-PCR) PMID:33982884; 4 more
- cnrip1b: (Segmentation:14-19 somites, RNA in situ) PMID:28687732
- bach2b: (Blastula:High, RNA in situ) PMID:26992035; (Gastrula:Shield, RNA in situ) PMID:26992035; 3 more
- atrip: (Pharyngula:High-pec, RT-PCR) PMID:28256502; (Larval:Protruding-mouth, RT-PCR) PMID:37149988
- erbb4a: (Adult, RT-PCR) PMID:23943873
- fancc: (Zygote:1-cell, RNA in situ) PMID:19101574; (Segmentation:5-9 somites, RT-PCR) PMID:19101574; 28 more
- dtd1: (Blastula:128-cell, RNA in situ); (Blastula:Sphere, RNA in situ); 32 more
- klhl40b: (Hatching:Long-pec, RT-PCR) PMID:23746549; (Pharyngula:Prim-5, RT-PCR) PMID:23746549
- eef1db (eukaryotic translation elongation factor 1 delta b (guanine nucleotide exchange protein)): (Blastula:30%-epiboly, RNA in situ); (Gastrula:50%-epiboly, RNA in situ); 32 more
- notch1a: (Larval:Day 6, RT-PCR) PMID:37474883; (Larval:Day 6, RT-PCR) PMID:34403568; 18 more
- kif17: (Larval:Protruding-mouth, western) PMID:18304522; (Hatching:Long-pec, western) PMID:20646681
- pinx1: (Gastrula:Shield, RT-PCR) PMID:18583067; (Zygote:1-cell, RNA in situ) PMID:18583067; 13 more
- col6a4a: (Larval:Day 5, RT-PCR) PMID:26362255; (Pharyngula:Prim-25, RT-PCR) PMID:26362255; 16 more
- fzd2: (Segmentation:10-13 somites, northern) PMID:11477686; (Segmentation:5-9 somites, RT-PCR) PMID:16894598; 18 more
- tnnt2e: (Larval:Protruding-mouth, RNA-seq) PMID:33789631; (Larval:Protruding-mouth, RT-PCR) PMID:33789631
- wu:fb18c05: (Segmentation:5-9 somites, RNA in situ)
- mst1: (Blastula:Sphere, RNA in situ) PMID:23922899; (Adult, RT-PCR) PMID:16631158; 1 more
- slc6a3 (solute carrier family 6 member 3): (Blastula:1k-cell, RT-PCR) PMID:29377542; (Blastula:Oblong, RT-PCR) PMID:29377542; 50 more
- smc2: (Pharyngula:Prim-25, RT-PCR) PMID:34572426; (Hatching:Long-pec, RT-PCR) PMID:34572426; 12 more
- dnd1: (Cleavage:8-cell, RT-PCR) PMID:16469398; (Segmentation:1-4 somites, RT-PCR) PMID:31742346; 11 more
- kcna1a: (Hatching:Long-pec, RT-PCR) PMID:23384568
- hmgb1b: (Cleavage:16-cell, RT-PCR) PMID:20804857; (Cleavage:32-cell, RT-PCR) PMID:20804857; 38 more
- zgc:194659: (Larval:Day 6, RNA-seq) PMID:31030196
- nos2a: (Larval:Day 5, RT-PCR) PMID:19501636; (Larval:Day 5, RT-PCR) PMID:20728541; 50 more
- alox12: (Larval:Day 4, RT-PCR) PMID:26456699; (Pharyngula:Prim-25, RT-PCR) PMID:26456699; 8 more
- fcer1g: (Larval:Protruding-mouth, RT-PCR) PMID:17719728; (Larval:Day 6, RT-PCR) PMID:17719728; 2 more
- gli3 (GLI family zinc finger 3): (Gastrula:Bud, RNA in situ) PMID:18725518
- rigi: (Gastrula:Shield, RNA in situ) PMID:35589132; (Cleavage:64-cell, RT-PCR) PMID:25265425; 38 more
- pparg: (Larval:Day 6, RT-PCR) PMID:19366995; (Blastula:30%-epiboly, RT-PCR) PMID:31741801; 52 more
- nansb: (Larval:Days 7-13, RT-PCR) PMID:28132765
- hoxc9a: (Segmentation:14-19 somites, RNA in situ) PMID:21493894; (Gastrula:Shield, RNA in situ) PMID:21493894; 3 more
- cyp2y3: (Larval:Day 5, RT-PCR) PMID:28596796; (Larval:Day 4, RT-PCR) PMID:20430021
- drd5a: (Larval:Day 5, RT-PCR) PMID:35210987
- ctnnd1: (Blastula:High, RT-PCR) PMID:22911626; (Gastrula:50%-epiboly, RT-PCR) PMID:22911626; 14 more
- cherp: (Gastrula:Germ-ring, RNA in situ); (Segmentation:26+ somites, RNA in situ); 32 more
- efnb2a: (Hatching:Long-pec, RT-PCR) PMID:31711643; (Hatching:Long-pec, western) PMID:26538650; 7 more
- erbb3a: (Cleavage:4-cell, expression assay) PMID:23234507; (Segmentation:10-13 somites, expression assay) PMID:23234507; 27 more
- dse: (Cleavage:2-cell, RNA in situ) PMID:25793894
- atg7: (Gastrula:Germ-ring, RT-PCR) PMID:24441423; (Blastula:Sphere, RT-PCR) PMID:24441423; 4 more
- ficd: (Pharyngula:Prim-5, RNA in situ); (Segmentation:20-25 somites, RNA in situ); 32 more
- gng3: (Segmentation:10-13 somites, RT-PCR) PMID:19786091; (Segmentation:20-25 somites, RT-PCR) PMID:19786091; 1 more
